# urolithiasis

Organism: Xenopus laevis
Source: Alliance of Genome Resources disease annotations
Evidence codes: IEA electronic annotation

A urinary system disease that is characterized by the formation of stony concretions in the bladder or urinary tract.

Associated genes (2):
- f2.L (coagulation factor II, thrombin L homeolog): implicated via orthology, IEA based on F2 (Hsa)
- f2.S (coagulation factor II, thrombin S homeolog): implicated via orthology, IEA based on F2 (Hsa)

Further genes annotated to more specific terms (22):
ocrl.S nherf1.S nherf1.L casr.S ocrl.L rgs14.S slc7a9.L ambp.L fn1.L slc7a9.S slc3a1.L mpo.S znf365.S slc26a1.S znf365.L fn1.S bglap.S aprt.L rgs14.L mpo.L slc26a1.L clcn5.L

Identifier: DOID:0080653
Synonyms: urinary lithiasis
Parent terms: is a urinary system disease
Child terms with annotated genes: adenine phosphoribosyltransferase deficiency (1); nephrolithiasis (20); cystinuria (3)
